# regulation of muscle cell differentiation

Organism: Homo sapiens
Source: Harmonizome dataset GO Biological Process Annotations 2025
Set type: biological process
Association: gene-biological process associations from curated gene annotations
Measurement: association by literature curation

Any process that modulates the frequency, rate or extent of muscle cell differentiation. (Gene Ontology, GO_0051147)

Genes (26):
ID2, MYOD1, HDAC9, IGF2, MYOCD, SUPT6H, MAPK11, NID1, LAMB1, SRF, OR10J5, ZBED6, RBM4, MAPK14, FGFR2, CDK9, TCF23, LAMA1, CCNT2, LMNB2, CAMK1, PTBP1, LAMA2, MEGF10, LAMC1,
MAPK12

Link: http://amigo.geneontology.org/amigo/term/GO:0051147
